Organism: Homo sapiens
Source: miEAA, GO Annotations indirect mature

microRNAs (92):
hsa-miR-10b-5p, hsa-miR-3689d, hsa-let-7e-5p, hsa-let-7g-5p, hsa-miR-6813-5p, hsa-miR-34b-3p, hsa-miR-6823-3p, hsa-miR-6732-3p, hsa-miR-4421, hsa-miR-98-5p, hsa-miR-6085, hsa-miR-455-3p, hsa-miR-647, hsa-miR-146b-5p, hsa-miR-1252-3p, hsa-miR-149-3p, hsa-miR-4537, hsa-miR-3192-5p, hsa-miR-1910-3p, hsa-miR-377-5p, hsa-miR-2114-3p, hsa-miR-593-3p, hsa-miR-139-3p, hsa-miR-379-5p, hsa-miR-6499-3p,
hsa-miR-1228-3p, hsa-miR-6818-3p, hsa-let-7a-5p, hsa-miR-1827, hsa-miR-4715-5p, hsa-miR-6124, hsa-miR-1273h-5p, hsa-miR-3927-3p, hsa-miR-636, hsa-miR-2467-3p, hsa-miR-4524b-3p, hsa-miR-4257, hsa-miR-424-3p, hsa-miR-6883-5p, hsa-miR-6516-5p, hsa-miR-6851-5p, hsa-miR-3612, hsa-miR-3148, hsa-miR-3689b-3p, hsa-miR-4712-3p, hsa-miR-3138, hsa-miR-24-3p, hsa-miR-6807-5p, hsa-miR-10a-5p, hsa-miR-650,
hsa-miR-4684-5p, hsa-miR-3689c, hsa-miR-339-5p, hsa-miR-4327, hsa-miR-30b-3p, hsa-miR-3529-5p, hsa-miR-3662, hsa-miR-3614-5p, hsa-let-7d-5p, hsa-miR-6785-5p, hsa-miR-7854-3p, hsa-miR-6500-3p, hsa-miR-5699-3p, hsa-miR-4458, hsa-miR-577, hsa-let-7b-5p, hsa-miR-27b-3p, hsa-miR-423-5p, hsa-miR-661, hsa-miR-4802-5p, hsa-miR-6799-5p, hsa-miR-6511a-5p, hsa-miR-6842-3p, hsa-miR-6779-5p, hsa-miR-1294,
hsa-let-7c-5p, hsa-miR-6086, hsa-miR-6831-5p, hsa-miR-877-3p, hsa-miR-7106-5p, hsa-miR-4728-5p, hsa-miR-4500, hsa-miR-3689a-3p, hsa-miR-6515-3p, hsa-miR-6895-3p, hsa-miR-4524a-3p, hsa-miR-548c-3p, hsa-miR-3184-5p, hsa-let-7i-5p, hsa-let-7f-5p, hsa-miR-6780a-5p, hsa-miR-6134

microRNA set: iodide transmembrane transport (GO:1904200)
